GO term: undecaprenyl-phosphate glucose phosphotransferase activity
Species: Escherichia coli K-12
Database: Gene Ontology annotations
Description: Catalysis of the reaction: di-trans,octa-cis-undecaprenyl phosphate + UDP-alpha-D-glucose = alpha-D-glucosyl di-trans,octa-cis-undecaprenyl diphosphate + UMP.
Identifier: GO:0089702
Parent terms: is a phosphotransferase activity, for other substituted phosphate groups
Aspect: molecular function
Evidence codes: IBA biological aspect of ancestor; IDA direct assay; IEA electronic annotation

Genes annotated directly (1):
- wcaJ (UDP-glucose:undecaprenyl-phosphate glucose-1-phosphate transferase): enables, IDA PMID:22408159; IEA; IBA
